Organism: Mus musculus
Source: MSigDB 2026.2.Mm, GO molecular function

Members (5):
- Clic1 (chloride intracellular channel 1)
- Glrx (glutaredoxin)
- Gsr (glutathione reductase)
- Gsto1 (glutathione S-transferase omega 1)
- Gsto2 (glutathione S-transferase omega 2)

Set: GOMF_GLUTATHIONE_DISULFIDE_OXIDOREDUCTASE_ACTIVITY
glutathione disulfide oxidoreductase activity
Exact source: GO:0015038
